Organism: Homo sapiens
Source: Enrichr library Orphanet Augmented 2021
Set type: genes associated with a disease
Resource: http://www.orphadata.org/

Genes (101):
MRTFB LRATD1 PPP1R12B NRXN1 SYNPR INTU AQP4 VSTM2A RIC3 CSRNP3 WNK2 RIMS1 RALGAPA1 MAGI2 ESRRG ARHGEF9 PTPN5 RAB3IP CLASP2 NEXMIF LRRTM3 FAM13C SPARCL1 NDRG2 NTRK2
AKAP6 PAIP2B RALGPS1 PDZD2 MAPK10 PBX1 ARFGEF3 PPFIA2 FAM107A ADGRV1 ENPP5 GALNT17 CADM2 RGS7BP SRGAP3 NBEA KALRN ANKS1B FGF13 ADGRL3 FUT9 CTNNA3 HMGCLL1 LONRF2 PATJ
MAPK4 KIF21A PLEKHH1 SAMD12 ZNF204P TRIM2 CNTNAP2 FZD3 FAM184A SORBS2 GRIA2 RBFOX1 SYNE2 PCLO PTPRZ1 ANK3 ERBB4 BRWD1 AKAP9 RNF180 DLG2 SHISA6 PLEKHA5 PTPRT MCF2L
GPM6B KIF1B RYR2 PPP1R9A DAAM1 USP54 COBL NEBL CTNND2 ZNF91 SYT4 ATP1A2 ADCY2 CDKL5 FGF12 SGSM1 EPB41L4A MAST4 EPHA7 FGFR2 KCND3 ASXL3 HID1 CNTN2 OPHN1
ZNF793

Gene set: ANK3-related intellectual disability-sleep disturbance syndrome ORPHA:356996
